GO term: hyperosmotic response
Species: Candida albicans SC5314
Database: Gene Ontology annotations
Description: Any process that results in a change in state or activity of a cell or an organism (in terms of movement, secretion, enzyme production, gene expression, etc.) as a result of detection of, or exposure to, a hyperosmotic environment, i.e. an environment with a higher concentration of solutes than the organism or cell.
Identifier: GO:0006972
Synonyms: HOG response; hypertonic response; response to hypertonicity
Parent terms: is a response to osmotic stress
Child terms with annotated genes: cellular hyperosmotic response (4)
Aspect: biological process
Evidence codes: IBA biological aspect of ancestor

Genes annotated directly (1):
- MSB2 (Msb2p): involved in, IBA

Further genes annotated to more specific terms (4):
NIK1 FLC2 HOG1 PBS2
